# Encephalomyelitis Autoimmune Experimental

Organism: Mus musculus
Source: miEAA, miRWalk Diseases mature

microRNAs (2):
- mmu-miR-326-3p
- mmu-miR-124-3p
